peptide-glutamate-alpha-N-acetyltransferase activity (GO:1990190)
Homo sapiens, miEAA, GO Annotations indirect mature

microRNAs (26):
- hsa-let-7b-5p
- hsa-miR-1324
- hsa-miR-149-5p
- hsa-miR-16-5p
- hsa-miR-186-5p
- hsa-miR-3064-5p
- hsa-miR-3126-3p
- hsa-miR-342-5p
- hsa-miR-3652
- hsa-miR-423-3p
- hsa-miR-4430
- hsa-miR-4436a
- hsa-miR-4477b
- hsa-miR-4505
- hsa-miR-4524b-3p
- hsa-miR-4700-3p
- hsa-miR-4794
- hsa-miR-5000-3p
- hsa-miR-510-5p
- hsa-miR-512-5p
- hsa-miR-5589-5p
- hsa-miR-5787
- hsa-miR-608
- hsa-miR-6504-5p
- hsa-miR-664a-5p
- hsa-miR-6842-3p
